Organism: Homo sapiens
Source: Human Protein Atlas

Genes (3):
- IL27 (interleukin 27)
- CCDC92 (coiled-coil domain containing 92)
- ZMPSTE24 (zinc metallopeptidase STE24)

Gene class: Antiviral protein
